Organism: Xenopus tropicalis
Source: Alliance of Genome Resources disease annotations
Evidence codes: IEA electronic annotation

Associated genes (7):
- ache (acetylcholinesterase (Cartwright blood group)): implicated via orthology, IEA based on ACHE (Hsa)
- chrm5 (cholinergic receptor, muscarinic 5): implicated via orthology, IEA based on CHRM5 (Hsa)
- comt (catechol-O-methyltransferase): implicated via orthology, IEA based on COMT (Hsa)
- comt.2 (catechol-O-methyltransferase gene 2): implicated via orthology, IEA based on COMT (Hsa)
- hcrt (hypocretin (orexin) neuropeptide precursor): marker via orthology, IEA based on HCRT (Hsa)
- LOC100135405 (uncharacterized LOC100135405): implicated via orthology, IEA based on COMT (Hsa)
- nrg1 (neuregulin 1): implicated via orthology, IEA based on NRG1 (Hsa)

Disease: cannabis dependence
A drug dependence that involves the continued use of cannabis despite problems related to use of the substance.
Identifier: DOID:1849
Synonyms: marijuana dependence
Parent terms: is a hallucinogen dependence
